microRNA set: GO0000159 protein phosphatase type 2a complex
Species: Homo sapiens
Database: miEAA, miRWalk GO mature

microRNAs (44):
hsa-let-7c-5p, hsa-miR-148a-3p, hsa-miR-24-3p, hsa-let-7e-5p, hsa-miR-421, hsa-miR-31-5p, hsa-let-7a-5p, hsa-miR-197-3p, hsa-miR-106a-5p, hsa-miR-192-5p, hsa-miR-505-5p, hsa-miR-16-5p, hsa-miR-222-3p, hsa-miR-155-5p, hsa-miR-361-5p, hsa-miR-148b-3p, hsa-miR-320c, hsa-miR-615-3p, hsa-miR-93-3p, hsa-miR-590-3p, hsa-miR-26b-5p, hsa-miR-335-5p, hsa-miR-125b-5p, hsa-miR-342-3p, hsa-miR-484,
hsa-miR-30a-5p, hsa-miR-1-3p, hsa-miR-941, hsa-miR-20a-5p, hsa-miR-125a-5p, hsa-miR-425-5p, hsa-miR-17-5p, hsa-miR-31-3p, hsa-miR-30e-3p, hsa-miR-142-3p, hsa-mir-31, hsa-miR-18a-3p, hsa-miR-326, hsa-miR-1914-5p, hsa-miR-215-5p, hsa-miR-340-3p, hsa-miR-92a-3p, hsa-let-7b-5p, hsa-miR-365a-3p
